# positive regulation of antisense RNA transcription

Organism: Saccharomyces cerevisiae S288C
Source: Gene Ontology annotations
Aspect: biological process
Evidence codes: IDA direct assay; IMP mutant phenotype

Any process that increases the frequency, rate or extent of the synthesis of antisense RNA, an RNA molecule complementary in sequence to another RNA or DNA molecule, which, by binding the latter, acts to inhibit its function and/or completion of synthesis, on a template of DNA.

Genes annotated directly (2):
- ACE2 (DNA-binding transcription factor ACE2): involved in, IMP (has input CHS7; has input CWH41; has input KSS1; has input YLR287C; has input YNR068C) PMID:27190003
- GCR2 (Gcr2p): involved in, IDA (has input NNR2) PMID:27190003; IMP (has input PRI2; has input MPE1; has input DET1; has input PDX1) PMID:27190003; IMP (has input NNR2) PMID:27190003

Identifier: GO:0060196
Parent terms: is a positive regulation of DNA-templated transcription; is a regulation of antisense RNA transcription
Regulates: positively regulates antisense RNA transcription
